Organism: Saccharomyces cerevisiae S288C
Source: Alliance of Genome Resources disease annotations
Evidence codes: IEA electronic annotation

Associated genes (1):
- YHP1 (Yhp1p): implicated via orthology, IEA based on PITX3 (Hsa)

Disease: anterior segment dysgenesis 1
An anterior segment dysgenesis that has material basis in heterozygous mutation in the PITX3 gene on chromosome 10q24.
Identifier: DOID:0080606
Synonyms: ANTERIOR SEGMENT DYSGENESIS 1, MULTIPLE SUBTYPES; ASGD1
Parent terms: is a autosomal dominant disease; is a anterior segment dysgenesis
